# JHH5

Organism: Homo sapiens
Source: Harmonizome dataset DepMap CRISPR Gene Dependency
Set type: cell line
Association: gene-cell line associations by sensitivity of cell line to gene knockdown
Measurement: relative cell proliferation

cell line derived from liver (Cancer Cell Line Encyclopedia)

Genes (341):
TMEM245, SERP2, ARID3A, LIN28B, PNMA8A, DHDH, TRIB1, FADS1, CD53, P2RY11, TRIM71, DGUOK, KREMEN1, MAPRE3, ZNF77, NTNG2, FOXD2, SLC25A33, KRT72, LRRN4CL, FADS2, SUCLG2, DZIP1L, C19orf73, PDE4A,
LY9, PSG11, SPSB1, OR13C5, KIR2DL4, RREB1, ARL3, RHOT2, TRPT1, BAMBI, PSG9, NUDT22, STON2, FGF21, OR4S1, ICMT, TMED1, EN1, HNF1A, ST6GAL1, OR4A5, AQP3, ARHGAP21, OR4C6, SULT1E1,
SIPA1, GGT6, SYTL1, FLT3LG, OR52N4, TGM6, MBD3, CEP63, CCL11, TSPAN9, ZNF225, FOXA1, FAM89B, FUCA1, CEP135, DCHS1, CSNK1G2, MLYCD, MAJIN, PSG2, GTPBP10, MPV17, GPR52, DMAC1, CHRM2,
STK31, ADAMTSL2, CHLSN, ARSG, CHRNA6, AKT2, FOXA2, ZNF644, GTPBP8, ZNF385A, LCE3E, ZNF263, NUDT8, NPC1, KCNA3, MTA2, ACADVL, NUP210L, MYBPHL, ADCYAP1, FADS3, CYTH2, HIC2, OR5AC2, NME6,
RAB29, KCNC4, SYT7, PLAAT3, UTF1, IGF2BP1, CNOT6, LINGO3, KRTAP6-1, RENBP, KDM4A, MED12L, RPRM, ST6GAL2, PARP6, IDI2, CHI3L2, HACL2, SENP8, NDUFAF5, PBRM1, WDR72, TEX9, IL12B, UBL4B,
ZNF180, CTNNB1, KLHL3, SRGN, OR4K14, GSTP1, STK40, CH25H, IGFL2, CDH19, TFB1M, ZNRD2, HOXD3, MTFMT, TNFSF14, GAREM1, IREB2, BRI3, PLAAT5, GTF3C6, MS4A1, OR9Q2, IRF7, MET, ATPAF2,
RHBDD2, EN2, DET1, RFX1, ZEB1, XIRP1, RCSD1, LDLR, POC5, GSTCD, GDF7, OR5AK2, SCGB1D2, MTRF1, LCE6A, IMPG1, TBC1D10C, PITPNM1, MRGPRE, SCGB2A1, TRIM22, KAT2A, PLA2G12A, MIB1, RCE1,
EXTL2, SNX20, ATG16L2, UBQLN3, OR5L2, COX18, CX3CR1, SLC33A1, HDGFL2, OR6C2, DERL2, CD300LG, CNIH2, MTIF2, COP1, LTBP3, FAM110A, RRP1B, ZNF16, MYO1A, ZNF236, MTERF3, GPD2, ABCA10, MCC,
THNSL2, B3GALT4, XCL1, OR5B21, MS4A15, DAPK2, KDM4B, KPTN, CEBPA, PTPN13, SH2D7, KRT6A, SOS1, WRAP73, TMEM109, NFE2L2, NDUFB5, GPBP1L1, LOC105375355, SPARCL1, WDR4, OR52E4, TK2, A1BG, SLC29A2,
KRTAP4-5, MRPL22, OR6F1, PTPRE, HOXA2, DLEU7, UQCR11, ATOSA, CYB5R4, XKR4, COA6, TNNI1, SEMA3C, TCF7L2, CISD3, EBI3, LRRC32, OR2C1, PPP6R3, NDUFV2, TANC2, FAM53C, TMEM18, RFPL1, MFSD6,
NDUFB2, CHD7, NDUFS7, CENPO, FASTKD5, TK1, FKBP1A, KLC3, MAPK8IP3, TMEM134, GNMT, NDUFA10, IBA57, DAGLA, BCAN, TSPYL5, SERTAD2, SPMAP2L, PMM2, CENPP, WBP1L, POC1A, JPT2, APBB1IP, COX19,
HERC3, B3GNT2, DENND2D, CRYBA4, NDUFAF7, JAGN1, NDUFAF4, ADA, CARTPT, SMG9, MDC1, FBXO22, DHX30, C1orf122, CYLC1, PSG5, MTG1, NHERF1, GNG3, ZFAND5, PODXL2, AVPR1A, RASGRP2, DDX28, TAFA2,
STRN4, CXCL17, CCR3, RNASEH2C, CCDC9, NDUFV1, NDUFB11, FAM174C, UNC13A, LYPD6, METTL8, MCAT, MRM2, PDHA2, GPSM1, PRIMA1, DARS2, SYN3, ZNF70, TXNL1, PSKH2, GJA1, PHETA1, LPCAT3, SAFB,
LGALS7B, DYDC1, DCC, PILRB, KRT40, EPB41L4A, TRAPPC6A, GRSF1, TLR4, CISD1, ASPG, RNH1, MRPS18C, MRPL20, AGBL4, HCCS

Link: https://depmap.org/portal/cell_line/ACH-000734
